microRNA set: GO0042383 sarcolemma
Species: Homo sapiens
Database: miEAA, miRWalk GO mature

microRNAs (73):
- hsa-miR-155-5p
- hsa-miR-92a-3p
- hsa-miR-328-3p
- hsa-miR-1227-3p
- hsa-miR-449c-5p
- hsa-miR-215-5p
- hsa-miR-29a-3p
- hsa-miR-122-5p
- hsa-miR-361-5p
- hsa-miR-19b-3p
- hsa-miR-100-5p
- hsa-miR-130b-3p
- hsa-miR-133a-3p
- hsa-miR-200a-3p
- hsa-let-7b-5p
- hsa-miR-18a-5p
- hsa-miR-320a-3p
- hsa-miR-126-3p
- hsa-miR-31-5p
- hsa-miR-196a-5p
- hsa-miR-22-3p
- hsa-miR-193b-3p
- hsa-miR-590-3p
- hsa-miR-125b-5p
- hsa-miR-7-5p
- hsa-miR-9-3p
- hsa-miR-26a-5p
- hsa-miR-24-3p
- hsa-miR-223-3p
- hsa-miR-96-5p
- hsa-miR-26b-5p
- hsa-miR-340-5p
- hsa-let-7b
- hsa-miR-23b-3p
- hsa-miR-423-5p
- hsa-miR-378a-3p
- hsa-miR-330-5p
- hsa-miR-1-3p
- hsa-miR-454-3p
- hsa-miR-615-5p
- hsa-miR-30a-5p
- hsa-miR-92a-1-5p
- hsa-miR-197-3p
- hsa-miR-30d-5p
- hsa-miR-484
- hsa-miR-324-5p
- hsa-miR-146a-5p
- hsa-miR-183-5p
- hsa-miR-142-3p
- hsa-miR-1229-3p
- hsa-miR-192-5p
- hsa-miR-16-5p
- hsa-miR-1301-3p
- hsa-miR-186-5p
- hsa-miR-10a-5p
- hsa-miR-222-3p
- hsa-miR-93-3p
- hsa-miR-182-5p
- hsa-miR-769-3p
- hsa-miR-335-5p
- hsa-miR-18a-3p
- hsa-miR-25-3p
- hsa-miR-214-3p
- hsa-miR-124-3p
- hsa-miR-769-5p
- hsa-miR-99a-5p
- hsa-miR-21-5p
- hsa-miR-877-3p
- hsa-miR-615-3p
- hsa-miR-375-3p
- hsa-miR-138-5p
- hsa-miR-27b-3p
- hsa-let-7e-5p
